3-methyl-2-oxobutanoate hydroxymethyltransferase activity
Saccharomyces cerevisiae S288C, Gene Ontology annotations

Catalysis of the reaction: 5,10-methylenetetrahydrofolate + 3-methyl-2-oxobutanoate = tetrahydrofolate + 2-dehydropantoate.

Identifier: GO:0003864
Parent terms: is a hydroxymethyl-, formyl- and related transferase activity
Aspect: molecular function
Evidence codes: IBA biological aspect of ancestor; IEA electronic annotation; IMP mutant phenotype; RCA reviewed computational analysis

Genes annotated directly (1):
- ECM31 (3-methyl-2-oxobutanoate hydroxymethyltransferase): enables, IMP PMID:11154694; IEA; IBA; RCA (part of coenzyme A biosynthetic process; occurs in cytosol; has input 3-methyl-2-oxobutanoate; has input water; has input 5,10-methylenetetrahydrofolic acid)
